# AMP-binding, conserved site

Organism: Homo sapiens
Source: Harmonizome dataset InterPro Predicted Protein Domain Annotations
Set type: protein domain
Association: protein-protein domain associations by sequence similarity to domain signatures
Measurement: association by computational motif search

Genes (26):
AACS, AASDH, ACSBG1, ACSBG2, ACSF2, ACSF3, ACSL1, ACSL3, ACSL4, ACSL5, ACSL6, ACSM1, ACSM2A, ACSM2B, ACSM3, ACSM4, ACSM5, ACSS1, ACSS2, ACSS3, SLC27A1, SLC27A2, SLC27A3, SLC27A4, SLC27A5,
SLC27A6

Link: https://www.ebi.ac.uk/interpro/entry/IPR020845
